Organism: Homo sapiens
Source: Orphanet rare diseases and associated genes

Associated genes (1):
- POGZ (pogo transposable element derived with ZNF domain): disease-causing germline mutation(s) (loss of function), PMID:26739615

Disease: White-Sutton syndrome
A rare, genetic, syndromic intellectual disability disorder characterized by craniofacial features, global developmental delay, intellectual disability and variable neurobehavioral abnormalities (autism spectrum disorder, aggressiveness, and self-injury). Additional features include vision abnormalities and variable sensorineural hearing loss, as well as short stature, hypotonia and gastrointestinal manifestations (e.g. poor feeding, gastroesophageal reflux, constipation).
Identifier: ORPHA:468678
Parent terms: is a Multiple congenital anomalies/dysmorphic syndrome-intellectual disability; is a Genetic multiple congenital anomalies/dysmorphic syndrome-intellectual disability
